Organism: Homo sapiens
Source: DisGeNET, curated associations
Class: Neoplastic Process

Associated genes (8):
- GH1 (growth hormone 1): score 0.40; CTD; 1 papers
- AIP (AHR interacting HSP90 co-chaperone): score 0.34; GENOMICS_ENGLAND; 0 papers
- DRD2 (dopamine receptor D2): score 0.33; CTD; 1 papers
- PRL (prolactin): score 0.33; CTD; 3 papers
- CDKN1B (cyclin dependent kinase inhibitor 1B): score 0.32; CTD; 1 papers
- MEN1 (menin 1): score 0.32; GENOMICS_ENGLAND; 0 papers
- IGF1 (insulin like growth factor 1): score 0.31; CTD; 1 papers
- AGTR1 (angiotensin II receptor type 1): score 0.30; CTD; 1 papers

Disease: Pituitary Neoplasms
UMLS: C0032019
